Organism: Homo sapiens
Source: ChEA3, GTEx co-expression library
Content: the 300 genes whose expression follows the factor's most closely across GTEx samples

Co-expressed genes (300):
ZNF221 ALG10 ZNF724 ALG10B ZNF225 SLX4IP FBXO5 ZSCAN20 POP1 LINC00630 FANCB DSCC1 ZSCAN23 RFC3 ZSCAN12 PIK3CD-AS2 CENPI HCG25 ZNF45 RAB3GAP2 WDR76 RUMY2 WDHD1 TAF1A POMK
TUBB CHAMP1 CDC23 ZNF699 NPM1 ZNF695 MGAT2 RUMY4 RAD54B CHEK1 KLHL9 C5orf34 RECQL PPAT ATAD5 STAT1 HAUS1 ZNF670-ZNF695 ZC3HAV1L GINS4 ERCC6L BORA ZNF529-AS1 TYW3 ZNF665
CIP2A DDX18 XRCC2 PAXIP1-AS2 SMC2 KHDRBS1 PRR11 ALG11 PGBD4 MTDH C4orf46 SRSF10 FAM111B ZNF283 ZNF28 KIF14 KIAA1586 BRCA2 ZNF850 ZNF878 EIF2AK2 RAD50 ZNF813 SUPT16H TAF2
ESCO2 ZNF84 ZNF224 PAICS GCC2-AS1 E2F7 TYMS EXO1 RUMY1 RFC5 IGF2BP3 CCT8 ANAPC1 ETAA1 MKI67 PFAS RAD51AP1 ZNF26 ZFP69B SEC14L1P1 NCAPD2 PIF1 POLH KIF20B SNRPE
CCNA2 MAGOHB MND1 CENPE ZCCHC7 ASCC3 PUS7L LINC01572 MAD2L1 GTF2H3 SGO1 LINC01694 MCM2 NEIL3 ZNF215 LINC01775 CD70 SAAL1 ZNF845 RFC4 DARS2 NUP205 HELLS CENPA ZNF816
IRF4 CENPK POLE2 PCNA MED1 MCM3 PRKDC ITGA4 CDK4 DEK PCLAF SASS6 ZNF90 COPB1 SUZ12 AP3M1 NONO SPC25 KTI12 SNX25 ASPM NCAPG ZFP82 USP48 ANKRD33B
MIR155HG RRM2 SLC16A1-AS1 MASTL ZNF155 POGLUT2 ZNF669 STAM-DT EED SKA1 XRCC5 SP2-AS1 ZNF257 SNORD17 EIF2S3 INTS2 EDRF1-AS1 TMA16 FAM24B RAD18 DUSP12 TRIM61 NKAPP1 MTBP COPA
GSTCD MIR34AHG RPL22L1 TMPO CAND1 NUP37 CD80 BUB3 VIRMA MCM10 ARHGAP11A ZNF322 WDFY1 TNFRSF13B ZNF268 API5 TMX1 ZIK1 UTP23 PIMREG NUSAP1 POLQ CLECL1 EML2-AS1 IPO9
METTL18 EME1 SLAMF1 EXO5 DLGAP5 UBR5 RPS17 CYB5R5 HEATR1 NCAPG2 THOC2 HMGN4 ZNF718 GNAS-AS1 ZNF597 CSTF3-DT ZNF492 PRIMPOL BTLA FBXO22 NUS1 TMSB15B PAX5 NANP TTF2
TRPM7 POT1 LGALS14 EBI3 SET SRP72 PRIM1 BTN2A3P CDC27 ZNF66 BFSP2 PI4K2B ERH DIS3 NDC1 LINC01307 ZNF737 SHCBP1 ZNF572 ARCN1 MELK STX18-AS1 MTX3 ENO1 TCEA1
HMMR PWP1 TEX9 YY2 PURPL LINC00471 LY75 XXYLT1-AS2 STIL SPC24 MIR3142HG PLEKHG7 FAM111A-DT SART3 TLR7 MCM6 NDC80 STT3A LNCTAM34A CDK1 MRE11 CD40 LDAH UXT-AS1 SMC1A
RFC1 FAM156B KIF11 SCARNA22 GLYATL1B CKAP2L KIFC1 CLEC17A MTERF1 KIF23 GTF2H2C BCAS4 SKA3 AHRR LINC01749 CBX3 ZNF852 RAN ZNF93 SKP2 RBM12 EIF3M TARS1 GPR15 FKBP14

Transcription factor: ZNF625 (zinc finger protein 625)
